Organism: Caenorhabditis elegans
Source: Alliance of Genome Resources disease annotations
Evidence codes: IEA electronic annotation

Associated genes (1):
- atn-1 (Alpha-actinin, sarcomeric): implicated via orthology, IEA based on ACTN1 (Hsa)

Disease: platelet-type bleeding disorder 15
A blood platelet disease characterized by autosomal dominant inheritance of macrothrombocytopenia with little or no bleeding tendency and normal in vitro platelet function that has material basis in heterozygous mutation in the ACTN1 gene on chromosome 14q.
Identifier: DOID:0111053
Synonyms: BDPLT15; Bleeding disorder platelet type macrothrombocytopenia; MACROTHROMBOCYTOPENIA, AUTOSOMAL DOMINANT, ACTN1-RELATED
Parent terms: is a autosomal dominant disease; is a thrombocytopenia; is a blood platelet disease; is a Inherited Blood Coagulation Disease; is a Hemorrhage
